Organism: Homo sapiens
Source: miEAA, NPInter mature

microRNAs (16):
hsa-miR-100-3p, hsa-miR-127-3p, hsa-miR-130b-3p, hsa-miR-188-3p, hsa-miR-301a-3p, hsa-miR-301b-3p, hsa-miR-3163, hsa-miR-369-3p, hsa-miR-4305, hsa-miR-454-3p, hsa-miR-455-3p, hsa-miR-466, hsa-miR-556-3p, hsa-miR-590-3p, hsa-miR-655-3p, hsa-miR-888-3p

microRNA set: FDX1
